Organism: Mus musculus
Source: Gene Ontology annotations
Aspect: biological process
Evidence codes: IDA direct assay; IEA electronic annotation; IMP mutant phenotype; ISO sequence orthology

Genes annotated directly (22):
- Ctnna1 (catenin alpha 1): acts upstream of or within, IMP (negatively regulates extrinsic apoptotic signaling pathway in absence of ligand) PMID:22411810
- Hspa1a (heat shock protein family A (Hsp70) member 1A): involved in, ISO
- Col2a1 (collagen, type II, alpha 1): acts upstream of or within, IMP (negatively regulates extrinsic apoptotic signaling pathway in absence of ligand) PMID:9299161
- Fyn (Fyn proto-oncogene, Src family tyrosine kinase): involved in, ISO; IEA
- Bcl2l10 (Bcl2-like 10): acts upstream of or within, IDA (negatively regulates extrinsic apoptotic signaling pathway in absence of ligand) PMID:9878060
- Gfral (GDNF family receptor alpha like): acts upstream of or within, IDA PMID:16086688
- Cx3cl1 (C-X3-C motif chemokine ligand 1): acts upstream of or within, IDA (negatively regulates extrinsic apoptotic signaling pathway in absence of ligand) PMID:18322241; IDA (negatively regulates extrinsic apoptotic signaling pathway in absence of ligand) PMID:18971423
- Cx3cr1 (C-X3-C motif chemokine receptor 1): acts upstream of or within, IMP PMID:18971423
- Map2k5 (mitogen-activated protein kinase kinase 5): involved in, ISO; IEA
- Ripk1 (receptor (TNFRSF)-interacting serine-threonine kinase 1): involved in, IMP PMID:20125124
- Fgf10 (fibroblast growth factor 10): acts upstream of or within, IMP (negatively regulates extrinsic apoptotic signaling pathway in absence of ligand) PMID:16956603
- Stradb (STE20-related kinase adaptor beta): acts upstream of or within, IDA PMID:12574163
- Hspa1b (heat shock protein family A (Hsp70) member 1B): involved in, ISO
- Il7 (interleukin 7): acts upstream of or within, IDA PMID:8950980
- Agap2 (ArfGAP with GTPase domain, ankyrin repeat and PH domain 2): involved in, ISO; IEA
- Bcl2 (B cell leukemia/lymphoma 2): acts upstream of or within, ISO
- Eya1 (EYA transcriptional coactivator and phosphatase 1): acts upstream of or within, IMP (negatively regulates extrinsic apoptotic signaling pathway in absence of ligand) PMID:15817220
- Sgk3 (serum/glucocorticoid regulated kinase 3): acts upstream of or within, IDA PMID:11050396
- Gas1 (growth arrest specific 1): acts upstream of or within, IDA PMID:15070677
- Snai2 (snail family zinc finger 2): acts upstream of or within, IDA PMID:10518215 | involved in, IDA PMID:10518215
- Prdx2 (peroxiredoxin 2): acts upstream of or within, IDA PMID:9115640
- Nrg1 (neuregulin 1): involved in, ISO

Genes annotated directly: involved in, IEA; ISO (10):
- Il1b (interleukin 1 beta)
- Tert (telomerase reverse transcriptase)
- Csf2 (colony stimulating factor 2 (granulocyte-macrophage))
- Klf4 (Kruppel-like transcription factor 4 (gut))
- Gdnf (glial cell line derived neurotrophic factor)
- Mapk7 (mitogen-activated protein kinase 7)
- Gata1 (GATA binding protein 1)
- Mcl1 (myeloid cell leukemia sequence 1)
- Unc5b (unc-5 netrin receptor B)
- Tnf (tumor necrosis factor)

GO term: negative regulation of extrinsic apoptotic signaling pathway in absence of ligand
Any process that stops, prevents or reduces the frequency, rate or extent of extrinsic apoptotic signaling pathway in absence of ligand.
Identifier: GO:2001240
Synonyms: negative regulation of extrinsic apoptotic signalling pathway in absence of ligand
Parent terms: is a negative regulation of signal transduction in absence of ligand; is a negative regulation of extrinsic apoptotic signaling pathway; is a regulation of extrinsic apoptotic signaling pathway in absence of ligand
Regulates: negatively regulates extrinsic apoptotic signaling pathway in absence of ligand
